Organism: Mus musculus
Source: Alliance of Genome Resources disease annotations
Evidence codes: IEA electronic annotation

Associated genes (1):
- Trnt1 (tRNA nucleotidyl transferase, CCA-adding, 1): implicated via orthology, IEA based on CCA1 (Sce), TRNT1 (Hsa), trnt1 (Dre)

Disease: sideroblastic anemia with B-cell immunodeficiency, periodic fevers, and developmental delay
A sideroblastic anemia characterized by onset of severe sideroblastic anemia in the neonatal period or infancy, has material basis in autosomal recessive inheritance of homozygous or compound heterozygous mutation in the TRNT1 gene on chromosome 3p26.
Identifier: DOID:0080209
Synonyms: SIFD
Parent terms: is a autosomal recessive disease; is a primary immunodeficiency disease; is a sideroblastic anemia; is a Fever; is a Developmental Disabilities
